Organism: Caenorhabditis elegans
Source: WormEnrichr library GO Biological Process AutoRIF Predicted zscore
Set type: genes predicted for the term from their co-expression with genes already linked to it

Genes (200):
rabx-5, sti-1, Y41D4B.4, uso-1, rack-1, sec-23, azin-1, pad-1, cdap-2, ztf-17, men-1, Y55B1AR.2, tag-77, gmps-1, nxf-1, cand-1, acl-8, T23H2.3, dlst-1, rps-4, gpi-1, eif-3.I, mdt-17, bris-1, rpl-4,
tbc-14, cct-3, lis-1, K02F3.2, pld-1, mtm-10, abcf-3, ZK1320.9, nprt-1, cct-8, hsp-110, pod-2, F59E12.16, eat-6, sec-24.1, copb-1, fkb-6, Y54E10A.11, psme-4, cdc-48.2, Y41D4A.4, uba-1, tat-5, scav-2, Y71F9B.6,
ubxn-3, chc-1, acer-1, dlat-1, csr-1, C17H12.2, Y65A5A.2, pipp-4P, gldi-2, pyc-1, nte-1, ctps-1, ptpn-22, vps-8, marc-6, tpi-1, ttc-7, cnt-1, acs-11, dagl-2, trpp-11, pigk-1, pde-2, hsp-90, ntl-3,
dgk-4, Y70G10A.3, obr-4, mnk-1, rpn-2, lec-1, W09D10.4, T14B4.1, Y37E3.17, snx-3, gpdh-3, ipgm-1, nhl-2, ilcr-2, Y54E2A.4, atp-1, cul-3, wrn-1, adpr-1, xpd-1, T09F3.2, pmr-1, clh-6, R31.2, zyg-8,
cars-1, hsp-6, efr-3, cct-6, Y57A10A.31, Y59A8B.21, arp-1, par-4, dock-11, T04A8.7, hum-1, sec-16A.1, micu-3, adss-1, hecd-1, aco-2, emb-8, gdh-1, spl-3, dpf-5, K02D10.1, dhs-24, phkg-1, kdin-1, C28H8.3,
Y54G11A.1, rme-8, nsun-2, copa-1, gsy-1, rle-1, pygl-1, hpo-11, akap-1, zyg-9, aakg-1, prel-3, egl-4, R05D3.12, sly-1, slmp-1, B0546.3, rpn-1, hsp-1, ubc-26, tat-3, dyci-1, iars-1, pph-5, lin-41,
ears-1, C01F1.6, kars-1, hpo-27, tkt-1, tsg-101, cyk-3, Y71G10AR.4, top-3B, rde-12, nuo-5, ubr-1, ola-1, alh-1, vbh-1, wars-1, eif-3.B, unc-11, cogc-1, C32F10.8, mlst-8, ubc-15, fln-1, pod-1, Y39A3CL.7,
cyld-1, C34B4.2, npp-12, qns-1, Y56A3A.16, mars-1, tars-1, inpp-4B, Y39A1A.22, pitr-1, Y53F4B.18, F44E7.4, npp-9, M01F1.4, bath-40, eelo-2, pgm-1, ogdh-1, cct-7, acs-19, mma-1, imph-1, mak-1, hum-2, cept-2

Gene set: dicarboxylic acid biosynthetic process (GO:0043650)
